Gene set: GOBP_PIGMENT_CATABOLIC_PROCESS
Species: Mus musculus
Database: MSigDB 2026.2.Mm, GO biological process
Description: pigment catabolic process
Exact source: GO:0046149

Members (6):
- Blvra (biliverdin reductase A)
- Ugt1a1 (UDP glucuronosyltransferase 1 family, polypeptide A1)
- Abcc2 (ATP-binding cassette, sub-family C member 2)
- Hmox2 (heme oxygenase 2)
- Blvrb (biliverdin reductase B)
- Hmox1 (heme oxygenase 1)
